protein carrier activity
Xenopus laevis, Gene Ontology annotations

Directly binding to a protein and delivering it either to an acceptor molecule or to a specific location.

Identifier: GO:0140597
Synonyms: protein carrier chaperone
Parent terms: is a molecular carrier activity
Child terms with annotated genes: membrane insertase activity (10); histone chaperone activity (7)
Aspect: molecular function
Evidence codes: IDA direct assay; ISS sequence or structural similarity

Genes annotated directly (2):
- cdon.L (cell adhesion associated, oncogene regulated L homeolog): enables, ISS
- pex5.S (peroxisomal biogenesis factor 5 S homeolog): enables, IDA PMID:35931083

Further genes annotated to more specific terms (17):
nap1l1.L, emc2.S, emc6.S, emc2.L, cox18.L, oxa1l.L, vps72.L, mmgt1.S, spty2d1.S, emc10.L, prdm12.L, emc1.L, mmgt1.L, nap1l1.S, anp32e.L, prdm12.S, emc4.L
